Organism: Mus musculus
Source: MSigDB 2026.2.Mm, Mammalian Phenotype Ontology

Members (205):
Tulp3, Casp4, Fech, Reg3b, Zcchc3, Cyp20a1, Stt3b, Becn1, Mgrn1, Chtf18, Mfsd1, Gm45837, Pbx3, Gpc4, Asb18, Bcl2l15, Pus1, Pcdh9, Ube2d1, Add2, Crlf2, Slc46a1, Mrpl3, Smg1, Parp11,
Rbm4b, Rint1, Rbpj, Man2a1, Entpd5, Zfand6, Wwox, Golt1a, Cog6, Nfat5, Ttc32, Ywhab, Spred2, Lat, Cyp27b1, Tlk1, Wdhd1, Setd6, Mettl6, Csmd3, Fbxo7, Me2, Usp53, Hnf4a, Rhbdl1,
Nxn, Clpp, Pklr, Kcnb2, Tax1bp3, Kbtbd7, Nfe2l2, Gpbp1, Sptb, Rapgef2, Hnf1a, Pofut2, Thoc7, Clcn1, Acy1, Abcc3, Rad1, Sh3bp4, Fbrs, Slco1b2, Pdss2, Zdhhc13, Gpi1, Hadha, Ncoa3,
Foxo1, Dct, Agbl4, Abcb11, Mansc4, Gdf10, Pcdh18, Tpi1, Mmaa, Nr1h4, Shfl, Rwdd1, Maf, Dock9, Baiap2l2, Abcb4, Dnajc13, Csnk2a2, Galk2, Sh3tc1, Pla2g7, Pfkm, Abcc2, C5ar2, Tmem115,
C2cd4b, Padi4, Barx2, Enc1, Grin3b, Kctd1, Bcorl1, Prkag1, Inhbb, Lca5l, Unc93b1, Prelp, Dock6, Fndc9, C3, Bbs4, Zbtb20, 1700025G04Rik, Ppp4c, Acsl5, Vcpkmt, Pmel, Timm8a1, Hk1, Keg1,
Spta1, Abcg2, Tmem127, Pkn2, Ifi27l2a, Dcun1d3, Riok2, Slc37a1, Rdx, Atp11c, Trex1, Tspan32, Il2, Ing2, Gnb1l, Slc29a3, Vps51, Slc10a1, Pitpna, Hcfc2, Abcc12, Agl, Lrp6, Pi16, Kif12,
Il6st, Fam114a1, Jag1, Psmc2, Tmem37, Zfp334, Smc5, Etv6, Susd6, Kynu, Atp13a3, Dusp16, Ldha, Pon3, Col11a2, Ank1, Slc6a20b, Galnt3, Stoml2, Rnf125, Tnks, Ift43, Tex2, Sik3, Rasa3,
Ska2, Wnt4, Cyp7a1, Smarca2, Rab3gap2, Dynll1, Wdr53, Gfi1b, Prkab1, Degs1, Stx16, Lactb, H2-T24, Fah, Spns2, Fis1, Atp8b1, Fabp1, Slbp, Cyp4b1, Golga5, Ctsa, Slc44a4, Spink12, Robo3,
Pibf1, Tmem63b, Tbc1d31, Usp33, Capn10

Set: MP_INCREASED_CIRCULATING_BILIRUBIN_LEVEL
increased concentration in the blood of the bile pigment bilirubin, normally found in the liver and in red blood cells
Exact source: MP:0005344
